microRNA set: EXOC8
Species: Homo sapiens
Database: miEAA, NPInter mature

microRNAs (10):
hsa-miR-103a-2-5p, hsa-miR-107, hsa-miR-1226-3p, hsa-miR-204-5p, hsa-miR-211-5p, hsa-miR-2117, hsa-miR-3148, hsa-miR-330-3p, hsa-miR-615-3p, hsa-miR-873-5p
